Organism: Homo sapiens
Source: Harmonizome dataset InterPro Predicted Protein Domain Annotations
Set type: protein domain
Association: protein-protein domain associations by sequence similarity to domain signatures
Measurement: association by computational motif search

Genes (8):
- ADH1A (alcohol dehydrogenase 1A (class I), alpha polypeptide)
- ADH4 (alcohol dehydrogenase 4 (class II), pi polypeptide)
- SORD (sorbitol dehydrogenase)
- ADH5 (alcohol dehydrogenase 5 (class III), chi polypeptide)
- ADH7 (alcohol dehydrogenase 7 (class IV), mu or sigma polypeptide)
- ADH1B (alcohol dehydrogenase 1B (class I), beta polypeptide)
- ADH1C (alcohol dehydrogenase 1C (class I), gamma polypeptide)
- ADH6 (alcohol dehydrogenase 6 (class V))

Set: Alcohol dehydrogenase, zinc-type, conserved site
Link: https://www.ebi.ac.uk/interpro/entry/IPR002328
